# acid phosphatase activity

Organism: Homo sapiens
Source: Harmonizome dataset GO Molecular Function Annotations 2025
Set type: molecular function
Association: gene-molecular function associations from curated gene annotations
Measurement: association by literature curation

Catalysis of the reaction: an orthophosphoric monoester + H2O = an alcohol + phosphate, with an acid pH optimum. (Gene Ontology, GO_0003993)

Genes (7):
ACP2 ACP3 ACP4 ACP5 MDP1 MINPP1 NDUFAB1

Link: http://amigo.geneontology.org/amigo/term/GO:0003993
